Disease: Fibromyxosarcoma
Species: Homo sapiens
Database: DisGeNET, all sources
UMLS: C3714524
Class: Neoplastic Process

Score 0.3 or more (3):
FUS, CREB3L2, CREB3L1

Score below 0.1, mostly text-mined (30):
GNAS MET TP53 AKT1 ALDH1A1 ASS1 CCND1 CD44 CDKN1B CTNNB1 DCN DDIT3 EIF4E EWSR1 FBN1 KRAS MDM2 MMP9 PDGFRA SKP2 TRIO EZR CDK2AP1 ITGA10 CD163
CIB1 CHSY1 DCBLD2 RICTOR SAMD9L
